low-density lipoprotein particle
Canis lupus familiaris, Gene Ontology annotations

A lipoprotein particle, rich in cholesterol esters and low in triglycerides that is typically composed of APOB100 and APOE and has a density of 1.02-1.06 g/ml and a diameter of between 20-25 nm. LDL particles are formed from VLDL particles (via IDL) by the loss of triglyceride and gain of cholesterol ester. They transport endogenous cholesterol (and to some extent triglycerides) from peripheral tissues back to the liver.

Identifier: GO:0034362
Synonyms: LDL complex; LDL particle; low-density lipoprotein complex
Parent terms: is a plasma lipoprotein particle
Aspect: cellular component
Evidence codes: IBA biological aspect of ancestor; IEA electronic annotation; ISS sequence or structural similarity

Genes annotated directly (3):
- APOE (apolipoprotein E): part of, ISS; IEA
- PLA2G7 (phospholipase A2 group VII): part of, ISS
- SELENOS (selenoprotein S): part of, IEA

Genes annotated directly: part of, IBA; IEA (5):
APOA1, APOA4, APOB, APOC2, APOM
